Relations of Homo sapiens MTA1 in curated interaction databases, through Pathway Commons

MTA1 interacts with ACTC1 (BioGRID) [PMID 30890647]; ADARB1 (BioGRID) [PMID 32433965]; AIM2 (IntAct/BioGRID) [PMID 25665578]; AKAP13 (BioGRID) [PMID 32203420]; ANG (IntAct) [PMID 28777577]; AR (BioGRID) [PMID 35785414]; ARID4B (BioGRID) [PMID 24981860]; ASF1A (BioGRID) [PMID 34079125]; ATR (BioGRID) [PMID 10545197, 20427275]; ATRX (BioGRID) [PMID 34780483]; BAG6 (IntAct/BioGRID) [PMID 26496610]; BAP1 (IntAct/BioGRID) [PMID 26028330, 35446349]; BAZ1A (BioGRID) [PMID 35831314]; BCAR1 (BioGRID) [PMID 33001583]; BCL11A (IntAct/BioGRID) [PMID 16091750, 24981860, 26186194, 28514442, 29263092, 33961781]; BCL11B (BioGRID) [PMID 16091750, 33961781]; BLOC1S1 (BIND/BioGRID/HPRD) [PMID 12639951]; BMP2K (IntAct) [PMID 35452674]; BPTF (BioGRID) [PMID 24981860]; BRD2 (BioGRID) [PMID 31753913]; BRD3 (BioGRID) [PMID 31753913]; BRD4 (BioGRID) [PMID 32416067]; BRMS1L (BioGRID) [PMID 24981860]; BTF3 (BioGRID) [PMID 33644029]; BUD13 (BioGRID) [PMID 33961781].
MTA1 interacts with C17orf49 (BioGRID) [PMID 24981860]; C9orf78 (BioGRID) [PMID 35241646]; CAT (IntAct/BioGRID) [PMID 29568061]; CBX1 (IntAct/BioGRID) [PMID 26496610]; CCDC71 (BioGRID) [PMID 34780483]; CCNH (BioGRID/HPRD) [PMID 12527756, 35831314]; CCP110 (IntAct) [PMID 35709258]; CDK2AP1 (IntAct/BioGRID) [PMID 24981860, 25123934, 26496610, 33961781]; CDK2AP2 (BioGRID) [PMID 33283408]; CDK7 (BioGRID) [PMID 12527756, 35831314]; CDKN2A (IntAct/DIP) [PMID 21555589]; CENPA (BioGRID) [PMID 34079125]; CHD3 (IntAct/DIP/BioGRID) [PMID 9885572, 12431981, 17922035, 24981860, 25150861, 26344197 and 2 more]; CHD4 (IntAct/DIP/BioGRID/HPRD) [PMID 9885572, 12493763, 12920132, 21670149, 24440720, 24981860 and 7 more]; CHD5 (BioGRID) [PMID 25247294, 26344197]; CHD7 (BioGRID) [PMID 21532573]; CIC (BioGRID) [PMID 29844126]; CLASRP (BioGRID) [PMID 35271311]; CPNE5 (IntAct/BioGRID) [PMID 28514442, 33961781]; CSNK1G2 (BioGRID) [PMID 15077195]; CSNK2A1 (BioGRID) [PMID 35271311]; CSNK2A2 (IntAct/BioGRID) [PMID 32707033, 35271311]; CSNK2B (BioGRID) [PMID 35271311]; CTBP2 (BioGRID) [PMID 35271311]; CUL4B (IntAct/BioGRID) [PMID 26028330, 34026424].
MTA1 interacts with CYSRT1 (IntAct/BioGRID) [PMID 32296183]; DCAF12 (BioGRID) [PMID 37689310]; DDA1 (BioGRID) [PMID 37689310]; DDB1 (BioGRID) [PMID 34026424]; DDX18 (IntAct/HPRD) [PMID 16169070]; DLST (IntAct/BioGRID) [PMID 29128334]; DNAJA2 (BioGRID) [PMID 35831314]; DNMT1 (IntAct/BioGRID) [PMID 21670149, 23708667, 26344197, 27728808]; DNMT3B (BioGRID) [PMID 23708667]; DPY30 (BioGRID) [PMID 24981860]; DYNLL1 (HPRD) [PMID 14760703]; DYRK1A (IntAct) [PMID 35914814]; E2F1 (BioGRID) [PMID 30867845]; EED (BioGRID) [PMID 24457600, 24981860]; EGLN1 (HPRD) [PMID 16511565]; EGLN2 (HPRD) [PMID 16511565]; EGLN3 (HPRD) [PMID 16511565]; EHMT2 (IntAct) [PMID 26028330]; EIF3D (BioGRID) [PMID 33961781]; ELAVL1 (BioGRID) [PMID 19322201]; EP300 (BioGRID) [PMID 16617102]; ERCC6 (BioGRID) [PMID 31722399]; ESR1 (IntAct/BioGRID/HPRD) [PMID 11146623, 12167865, 12639951, 16807247, 31527615]; ESR2 (BioGRID) [PMID 29509190]; EZH2 (BioGRID) [PMID 24981860, 27634302].
MTA1 interacts with FAM219A (IntAct/BioGRID) [PMID 26186194, 28514442, 33961781]; FBLN5 (HPRD) [PMID 12493763]; FHL3 (BioGRID) [PMID 30217970]; FOXK2 (BioGRID) [PMID 27773593]; FOXP1 (BioGRID) [PMID 20185820]; FZR1 (BioGRID) [PMID 33306668]; GATA4 (BioGRID) [PMID 35182466]; GATAD1 (BioGRID) [PMID 24981860]; GATAD2A (IntAct/DIP/BioGRID) [PMID 24981860, 25150861, 26028330, 26344197, 28514442, 33961781]; GATAD2B (IntAct/DIP/BioGRID) [PMID 22939629, 24981860, 25150861, 26028330, 26186194, 26344197 and 2 more]; GOLGA2 (IntAct/BioGRID) [PMID 29568061]; GOLGA3 (BioGRID) [PMID 35831314]; GPR183 (IntAct/BioGRID/HPRD) [PMID 16169070]; GRB2 (HPRD) [PMID 11483358]; GRHL1 (IntAct) [PMID 35013237]; GRK4 (IntAct/BioGRID) [PMID 32707033]; GSE1 (BioGRID) [PMID 35831314]; GTF2I (BioGRID/HPRD) [PMID 12493763, 35831314]; H1-0 (BioGRID) [PMID 35271311]; H2AX (BioGRID) [PMID 28242625]; H2AZ1 (BioGRID) [PMID 28242625, 35271311]; H2BC21 (BioGRID) [PMID 35271311]; H3-3A (BioGRID) [PMID 36089195]; H3-3B (BioGRID) [PMID 36089195]; H3-4 (BioGRID) [PMID 23281010].
MTA1 interacts with H3C1 (IntAct/BioGRID) [PMID 29568061, 33961781, 34079125]; H3C10 (IntAct/BioGRID) [PMID 29568061, 33961781, 34079125]; H3C11 (IntAct/BioGRID) [PMID 29568061, 33961781, 34079125]; H3C12 (IntAct/BioGRID) [PMID 29568061, 33961781, 34079125]; H3C13 (BioGRID) [PMID 22294699]; H3C14 (BioGRID) [PMID 22294699]; H3C15 (BioGRID) [PMID 22294699]; H3C2 (IntAct/BioGRID) [PMID 29568061, 33961781, 34079125]; H3C3 (IntAct/BioGRID) [PMID 29568061, 33961781, 34079125]; H3C4 (IntAct/BioGRID) [PMID 29568061, 33961781, 34079125]; H3C6 (IntAct/BioGRID) [PMID 29568061, 33961781, 34079125]; H3C7 (IntAct/BioGRID) [PMID 29568061, 33961781, 34079125]; H3C8 (IntAct/BioGRID) [PMID 29568061, 33961781, 34079125]; H4C1 (IntAct/BioGRID) [PMID 26028330, 30804502]; H4C11 (IntAct/BioGRID) [PMID 26028330, 30804502]; H4C12 (IntAct/BioGRID) [PMID 26028330, 30804502]; H4C13 (IntAct/BioGRID) [PMID 26028330, 30804502]; H4C14 (IntAct/BioGRID) [PMID 26028330, 30804502]; H4C15 (IntAct/BioGRID) [PMID 26028330, 30804502]; H4C16 (IntAct/BioGRID) [PMID 26028330, 30804502]; H4C2 (IntAct/BioGRID) [PMID 26028330, 30804502]; H4C3 (IntAct/BioGRID) [PMID 26028330, 30804502]; H4C4 (IntAct/BioGRID) [PMID 26028330, 30804502]; H4C5 (IntAct/BioGRID) [PMID 26028330, 30804502]; H4C6 (IntAct/BioGRID) [PMID 26028330, 30804502].
MTA1 interacts with H4C8 (IntAct/BioGRID) [PMID 26028330, 30804502]; H4C9 (IntAct/BioGRID) [PMID 26028330, 30804502]; HAT1 (BioGRID) [PMID 24981860]; HDAC1 (IntAct/DIP/BioGRID/HPRD) [PMID 9885572, 11146623, 12920132, 14722073, 15456747, 16511565 and 21 more]; HDAC2 (IntAct/DIP/BioGRID/HPRD) [PMID 9885572, 11146623, 12431981, 12493763, 12920132, 15456747 and 15 more]; HIC1 (BioGRID) [PMID 20547755, 23417673, 27935866]; HIF1A (IntAct/BioGRID/HPRD) [PMID 16511565, 16969516]; HJURP (BioGRID) [PMID 24981860]; HMG20B (BioGRID/HPRD) [PMID 12493763, 35831314]; HMGA1 (BioGRID) [PMID 35271311]; HMGN5 (BioGRID) [PMID 35271311]; HMGXB4 (BioGRID) [PMID 24981860]; HSF1 (BioGRID) [PMID 17922035]; HSPA8 (IntAct) [PMID 26028330]; HTR4 (HPRD) [PMID 12493763]; IKZF1 (IntAct/BioGRID) [PMID 25416956, 28514442, 30760870, 33961781, 35583604]; IKZF3 (BioGRID) [PMID 30760870, 35583604]; ITGB3BP (BIND/BioGRID/HPRD) [PMID 15254226]; JUN (IntAct/DIP/BioGRID) [PMID 21555589, 25609649]; KDM1A (IntAct/BioGRID/HPRD) [PMID 12493763, 19703393, 21670149, 26028330, 35831314]; KHDRBS2 (IntAct/BioGRID) [PMID 25416956]; KIF11 (IntAct) [PMID 26028330]; KIF14 (BioGRID) [PMID 31586073]; KPNA1 (BioGRID) [PMID 33961781]; KPNA3 (IntAct/BioGRID) [PMID 25416956, 26186194].
MTA1 interacts with KPNA4 (IntAct/BioGRID) [PMID 26186194, 32296183, 35271311]; KRT31 (IntAct/BioGRID) [PMID 32296183]; KRT40 (IntAct/BioGRID) [PMID 25416956, 31515488]; KRTAP10-8 (IntAct/BioGRID) [PMID 25416956]; L3MBTL2 (IntAct/BioGRID) [PMID 28514442, 33961781]; LIN37 (BioGRID) [PMID 24981860]; LIN52 (BioGRID) [PMID 24981860]; LIN9 (BioGRID) [PMID 24981860]; LMO4 (BioGRID) [PMID 16288053]; LRRK2 (IntAct/BioGRID) [PMID 24510904]; LYN (BioGRID) [PMID 34079125]; LZTS2 (IntAct/BioGRID) [PMID 25416956]; MACROH2A1 (BioGRID) [PMID 28242625]; MAGEA11 (IntAct/BioGRID) [PMID 25416956]; MAK (IntAct/BioGRID) [PMID 32707033]; MAP2K3 (IntAct/BioGRID) [PMID 31980649]; MBD2 (BioGRID) [PMID 24981860, 26344197, 35831314]; MBD3 (IntAct/BioGRID) [PMID 21670149, 22196727, 24981860, 25123934, 26028330, 26344197 and 1 more]; MBD3L1 (IntAct/BioGRID/HPRD) [PMID 15456747, 26186194, 28514442, 33961781]; MBD3L2 (BioGRID) [PMID 15701600, 33961781]; MDM2 (BioGRID) [PMID 19837670]; MECOM (BioGRID) [PMID 30462309, 33961781]; MEPCE (BioGRID) [PMID 29845934]; MNAT1 (BIND/BioGRID/HPRD) [PMID 12527756, 35831314]; MOB3C (BioGRID) [PMID 37536630].
MTA1 interacts with MTA2 (DIP/BioGRID/HPRD) [PMID 12493763, 12920132, 15456747, 21670149, 24981860, 25150861 and 3 more]; MTA3 (IntAct/DIP/BioGRID) [PMID 21258344, 24981860, 25150861, 26344197]; MTF2 (BioGRID) [PMID 24981860]; MYBL2 (BioGRID) [PMID 24981860]; MYC (BioGRID) [PMID 30415952]; MYH10 (BioGRID) [PMID 35831314]; NAA10 (BioGRID) [PMID 16511565]; NACC2 (BioGRID) [PMID 22926524]; NANOG (BioGRID) [PMID 26687479]; NBPF19 (BioGRID) [PMID 32296183]; NELFCD (IntAct/BioGRID/HPRD) [PMID 16169070]; NFATC2 (BioGRID) [PMID 27637333]; NOTCH2NLA (IntAct/BioGRID) [PMID 25416956, 32296183]; NOTCH2NLC (IntAct) [PMID 32296183]; NR2C1 (BioGRID) [PMID 21670149]; NR2C2 (BioGRID) [PMID 21670149]; NTRK1 (BioGRID) [PMID 25921289]; NUCKS1 (BioGRID) [PMID 35271311]; NUMA1 (BioGRID) [PMID 35271311]; NUP43 (BioGRID) [PMID 37689310]; PARK7 (IntAct/BioGRID) [PMID 20127688, 21368136]; PARP1 (BioGRID) [PMID 35271311]; PAX5 (BioGRID) [PMID 20185820]; PDPK1 (IntAct/BioGRID) [PMID 31980649]; PHF1 (BioGRID) [PMID 24981860, 29846670].
MTA1 interacts with PHF20L1 (IntAct/BioGRID) [PMID 26186194, 28514442]; PICK1 (IntAct/BioGRID) [PMID 32296183]; PIMREG (BioGRID) [PMID 33961781]; PITX3 (BioGRID) [PMID 21368136]; PLEKHA4 (BioGRID) [PMID 31091453]; PLEKHG4 (IntAct/BioGRID) [PMID 32296183]; POC5 (IntAct) [PMID 35709258]; POLD3 (BioGRID) [PMID 21670149]; PRDM16 (BioGRID) [PMID 30462309]; PRKN (BioGRID) [PMID 35256949]; PRMT5 (IntAct) [PMID 26028330]; PWWP2A (BioGRID) [PMID 24981860]; PYHIN1 (BioGRID) [PMID 28077445]; RAD21 (BioGRID) [PMID 35831314]; RAF1 (IntAct/BioGRID) [PMID 32707033]; RBBP4 (IntAct/DIP/BioGRID/HPRD) [PMID 12493763, 12920132, 15456747, 18067919, 21670149, 24920672 and 15 more]; RBBP7 (IntAct/DIP/BioGRID/HPRD) [PMID 12493763, 12920132, 15456747, 18067919, 24981860, 25150861 and 8 more]; RBX1 (BioGRID) [PMID 34026424]; RCOR1 (BioGRID/HPRD) [PMID 12493763, 35831314]; RECQL4 (BioGRID) [PMID 29229926]; RNF113A (BioGRID) [PMID 35819319]; RNF2 (BioGRID) [PMID 24457600]; RPS27A (DIP) [PMID 21555589]; SALL1 (BioGRID) [PMID 33961781, 34795231]; SALL4 (BioGRID) [PMID 33961781].
MTA1 interacts with SAP130 (BioGRID) [PMID 24981860]; SAP30 (BioGRID) [PMID 24981860]; SAT1 (IntAct/BioGRID) [PMID 25416956]; SCYL1 (IntAct/BioGRID) [PMID 32707033]; SGTB (IntAct/BioGRID) [PMID 26496610]; SH3GL1 (IntAct/BioGRID) [PMID 25416956, 32296183]; SH3GLB1 (HPRD) [PMID 15978591]; SHPRH (BioGRID) [PMID 24981860]; SIN3A (BioGRID/HPRD) [PMID 12493763, 12920132, 24981860, 35831314]; SIN3B (BioGRID) [PMID 24981860]; SIRT1 (IntAct/BioGRID) [PMID 26186194, 28514442, 33961781, 34163012]; SIX3 (BioGRID) [PMID 20682799]; SMARCA1 (BioGRID) [PMID 24981860]; SMARCA5 (BioGRID) [PMID 24981860, 35831314]; SMARCC2 (BioGRID) [PMID 35831314]; SMC1A (BioGRID) [PMID 35831314]; SMC3 (BioGRID) [PMID 35831314]; SNAI1 (BioGRID) [PMID 34026424]; SNCA (BioGRID) [PMID 36634849]; SNRNP35 (HPRD) [PMID 12493763]; SNRNP40 (BioGRID) [PMID 37689310]; SOX2 (IntAct/BioGRID) [PMID 21532573, 23667531]; SOX6 (IntAct/BioGRID) [PMID 35140242]; SSRP1 (BioGRID) [PMID 35271311]; STAG1 (BioGRID) [PMID 35831314].
MTA1 interacts with STAG2 (BioGRID) [PMID 35831314]; STAU1 (BioGRID) [PMID 36232890]; STMN2 (BioGRID) [PMID 33961781]; SUDS3 (BioGRID) [PMID 24981860]; SUMO2 (BioGRID) [PMID 19394292, 32786267]; SUZ12 (BioGRID) [PMID 24457600, 24981860, 27634302]; SWSAP1 (IntAct) [PMID 31665741]; SYNCRIP (IntAct/BioGRID) [PMID 26496610]; TCF19 (IntAct/BioGRID) [PMID 28514442]; TEX11 (BioGRID) [PMID 30217970]; TFF1 (BIND) [PMID 15870696]; TFF2 (BIND) [PMID 15870696]; TFF3 (BIND) [PMID 15870696]; THRSP (BioGRID) [PMID 33961781]; TIGD6 (IntAct/BioGRID) [PMID 26496610]; TIPARP (BioGRID) [PMID 35439318]; TNK2 (IntAct/BioGRID) [PMID 32707033]; TOP1 (BioGRID) [PMID 35271311]; TOP2A (BioGRID) [PMID 35271311]; TP53 (BioGRID/HPRD) [PMID 12920132, 17914590, 19837670, 20071335, 32807901]; TPT1 (BioGRID) [PMID 28846114]; TRIM25 (BioGRID) [PMID 28861931, 29117863, 30118695]; TRIM33 (BioGRID) [PMID 26344197]; TRIM67 (BioGRID) [PMID 36215168]; TRPS1 (BioGRID) [PMID 33961781].
MTA1 interacts with TSHZ2 (BioGRID) [PMID 33961781]; TSHZ3 (IntAct/BioGRID) [PMID 26186194, 28514442, 33961781]; TXNIP (IntAct/BioGRID) [PMID 28514442, 29378950, 33961781]; UBA52 (DIP) [PMID 21555589]; UBB (DIP) [PMID 21555589]; UBC (IntAct/DIP) [PMID 21555589]; UBE2I (BioGRID) [PMID 21965678]; UBE3C (BioGRID) [PMID 28861931]; UBE4A (BioGRID) [PMID 28861931]; VIM (IntAct/BioGRID) [PMID 26496610]; VPS18 (IntAct/BioGRID) [PMID 26496610]; VTN (IntAct) [PMID 26028330]; WDR76 (BioGRID) [PMID 31353912]; ZBTB2 (BioGRID) [PMID 33301849]; ZBTB46 (IntAct/BioGRID) [PMID 26186194, 28514442, 33961781]; ZEB2 (IntAct/BioGRID) [PMID 18182442, 26028330, 34026424]; ZFPM1 (BioGRID) [PMID 21047798]; ZFPM2 (BioGRID) [PMID 18067919]; ZMYM2 (BioGRID/HPRD) [PMID 12493763, 35831314]; ZMYM3 (BioGRID/HPRD) [PMID 12493763, 35831314]; ZMYND8 (IntAct/BioGRID) [PMID 25593309, 26496610, 31753913]; ZNF219 (IntAct/BioGRID) [PMID 26186194, 28514442, 33961781]; ZNF423 (IntAct/BioGRID) [PMID 26186194, 28514442, 33961781]; ZNF512B (IntAct/BioGRID) [PMID 24981860, 26186194, 28514442, 33961781]; ZNF521 (IntAct/BioGRID) [PMID 26186194, 28514442, 33961781].
MTA1 interacts with ZNF827 (IntAct/DIP/BioGRID) [PMID 25150861]; ZRANB1 (BioGRID) [PMID 35944360].
MTA1 is in a complex with BAZ1A (CORUM) [PMID 12198550]; CCNH (CORUM) [PMID 12527756]; CDK7 (CORUM) [PMID 12527756]; CHD3 (IntAct/CORUM) [PMID 9804427, 12198550, 12493763, 14681455, 16428440, 21734722 and 5 more]; CHD4 (IntAct/CORUM) [PMID 9804427, 9885572, 12493763, 14681455, 16428440, 21734722 and 5 more]; ESR1 (CORUM) [PMID 12527756]; GATAD2A (IntAct) [PMID 14681455, 16428440, 21734722, 23340908, 23791785, 24920672 and 2 more]; GATAD2B (IntAct) [PMID 14681455, 16428440, 21734722, 23340908, 23791785, 24920672 and 2 more]; GSE1 (CORUM) [PMID 12493763]; GTF2I (CORUM) [PMID 12493763]; HDAC1 (IntAct/CORUM) [PMID 9804427, 12198550, 12493763, 14681455, 16428440, 21734722 and 5 more]; HDAC2 (IntAct/CORUM) [PMID 9804427, 9885572, 12198550, 12493763, 12527756, 12920132 and 8 more]; HMG20B (CORUM) [PMID 12493763]; KDM1A (CORUM) [PMID 9804427, 12493763]; MBD2 (IntAct/CORUM) [PMID 12198550, 14681455, 16428440, 21734722, 23340908, 23791785 and 3 more]; MBD3 (IntAct/CORUM) [PMID 9885572, 12198550, 12920132, 14681455, 16428440, 21734722 and 4 more]; MNAT1 (CORUM) [PMID 12527756]; MTA2 (IntAct/CORUM) [PMID 12198550, 12493763, 14681455, 16428440, 21734722, 23340908 and 4 more]; MTA3 (IntAct/CORUM) [PMID 9885572, 14681455, 16428440, 21734722, 23340908, 23791785 and 3 more]; PHF21A (CORUM) [PMID 12493763]; RAD21 (CORUM) [PMID 12198550]; RBBP4 (IntAct/CORUM) [PMID 9804427, 9885572, 12198550, 12493763, 12920132, 14681455 and 7 more]; RBBP7 (IntAct/CORUM) [PMID 9885572, 12198550, 12493763, 12920132, 14681455, 16428440 and 6 more]; RCOR1 (CORUM) [PMID 12493763]; SIN3A (CORUM) [PMID 12493763].
MTA1 is in a complex with SMARCA5 (CORUM) [PMID 12198550]; SMC1A (CORUM) [PMID 12198550]; SMC3 (CORUM) [PMID 12198550]; STAG1 (CORUM) [PMID 12198550]; STAG2 (CORUM) [PMID 12198550]; ZMYM2 (CORUM) [PMID 12493763]; ZMYM3 (CORUM) [PMID 12493763].